hsa-miR-486-3p
Homo sapiens, Harmonizome dataset TargetScan Predicted Nonconserved microRNA Targets

Link: http://www.targetscan.org/cgi-bin/targetscan/vert_70/targetscan.cgi?mirg=hsa-miR-486-3p
Set type: microRNA
Association: target gene-microRNA associations predicted using nonconserved miRNA seed sequences
Measurement: association by computational motif search

Genes (726):
G6PC1, LIAT1, NCR3, PEAK1, CYB5R5, ATP6V1E1, HCAR2, HLA-DRB5, PFKM, HLA-DRB4, NPLOC4, CNTNAP1, HLA-DRB3, NIPSNAP2, ARMC7, GPHRB, MS4A2, BBS4, TESK2, TH, TSR1, ZCCHC13, AKR1E2, SF3A1, IRF2BPL,
UQCC2, RAB2B, COPZ1, AKAP19, ZNF215, RPL3L, RAB11FIP4, POGK, P2RX7, DIDO1, STK32B, ELAC2, EEFSEC, EMCN, MPV17L, OTUD7B, FKBP11, RPL22L1, ZSCAN2, ST6GALNAC3, P4HA3, S100A10, CNIH2, MEP1A, DDX56,
NPTX2, SLCO1C1, CD209, KLHL12, DHRSX, WNT16, SLF2, TMEM79, FGD2, HAMP, KCNJ10, FHIP2B, HEATR1, PRX, UBXN6, PLXNA4, PLEK, PHYHD1, ANKRD13C-DT, CREG1, APEX2, WDR41, OGG1, NOX5, RFLNB,
RPRM, IL5RA, NEDD1, CAD, SLC39A7, POLR2J3, USF1, RANGAP1, KRT6C, ANKLE1, UPB1, GABRE, ZNF772, A1CF, LAMB2, BIN2, CNP, ABI3, ATAD3C, MYL4, FOXO4, CYFIP2, SCRIB, BEST1, DUSP5,
MTRNR2L1, BRF1, RTL5, PSG1, XIRP1, PPIH, CPSF7, ITGB2, UTP25, ZC3H12A, MYL2, ADCK1, MREG, WNT5B, AIPL1, FCMR, RRP36, SLC30A2, FRS3, TREH, PTPRN, CACNG3, SDR39U1, MCM5, CLDN15,
PXMP2, YPEL4, C16orf54, CASQ2, POLR1A, HES7, PI4KA, RFWD3, KCNA2, DHRS9, LCE6A, TREX1, SIK2, PFKP, PATE3, MBD1, BMPR2, TBC1D4, PNPLA5, OPN4, SNW1, CD2BP2, ATF3, SMDT1, CD79A,
SIGLEC14, DLL4, NFATC4, ZNF593, PLD3, NAAA, RBM42, TRIM21, FCRL5, PDCD2, SNX32, SPEF1, LARGE2, C5orf52, HDHD5, WWTR1, TMPRSS13, DNAJC25-GNG10, MYO3B, SDC2, ADRA1D, DKKL1, TRAFD1, PNKD, BAIAP2,
LYVE1, CDC25B, BTBD19, TGM3, HCAR3, PGAP3, FBXW4, LINC02694, TGM5, KRT4, SCNN1G, GNG10, ASL, IFT46, ARF3, CCND3, KCND3, TRIOBP, DUSP7, PDE2A, PTGIR, THRA, KRT83, CNKSR3, RTF2,
LARGE1, OLFML3, C10orf53, GZF1, ISY1, ADARB1, PRKCG, SLC36A1, CAPN8, TMEM234, DNAL1, COQ8A, DIS3, HSPB6, ORAI3, MAOB, PRSS56, ANKRD54, GTPBP2, RILP, TRIM45, CD300LG, DBF4B, BAP1, TSPAN4,
RMDN3, HAUS5, SHPK, CLOCK, CD164L2, ARRDC5, HPSE2, FAM117B, FCHO1, SYTL2, ABCF3, IL12RB2, E2F1, CD276, HHLA2, RBM19, SPDEF, SAPCD2, S100A14, EFNB3, BTN2A2, UBE2L3, TNF, COL18A1, BLCAP,
RARG, CRB2, RAB9B, WNT4, CXCR3, TIE1, AIRE, DFFA, INMT, FGF18, PADI6, MYO1H, E2F4, CAPG, EIF2AK1, PDXP, CASP9, RD3, EGLN2, OTOF, CRACR2A, PCBP3, METAP1, SF3A3, PLB1,
PHLDB1, YPEL3, ARID5A, SLC44A5, ELP5, IQGAP3, LUZP1, PLCD3, PIK3R2, PRAP1, TBC1D5, USP24, MUC17, PTPRS, XPC, TRIO, MED11, TXNIP, KRT17, KBTBD12, BRD9, DNAJC6, TIMCC, PACS2, KCNK5,
MEN1, IRF5, TBC1D20, GAA, NT5DC2, RPRD1B, GLB1L2, MXRA8, CPED1, CDK3, HAP1, STK10, SFMBT2, CLIP2, PAK6, MAGEA9B, GOLGA3, MAGEA9, CARHSP1, SLC2A6, MBLAC2, EPHB2, PRR29, KDELR1, RPS10-NUDT3,
PTMS, SPNS2, AP1B1, DAP, LMTK1, LY6E, TNFSF12, ORAI1, L1CAM, NUDT3, MRPL34, FYN, KRTAP10-10, CHST7, TAGLN2, CAMTA1, KCTD2, GAL3ST4, RASGEF1C, FERMT3, CD99L2, MAPK15, SH2D1A, NDEL1, PDHA1,
PPP1R13L, NGB, ACOT11, ATP7A, BPIFB2, HSPG2, LRP4, LRATD1, KIF17, RESP18, USP19, RELT, CTSB, KRTAP10-6, CTSF, ECM1, SGSM3, SPECC1L, STMN3, AGO1, COG5, IFFO2, SERPINA1, FGFR4, HR,
IGHMBP2, SHROOM4, KRT82, FAM180B, ZNF512, PXYLP1, MAPKBP1, EPN1, TNFRSF10C, GSS, SYNE4, TMEM141, TULP3, CACNA2D2, PEMT, PXDC1, SLC25A47, DHDDS, MLPH, SLC17A4, ST8SIA2, SLC25A19, CCDC97, MARCHF4, PPP5D1P,
VIPAS39, KHK, MAP3K11, STARD7, SIN3B, DENND1B, TNK1, SNAI3, FBXL15, ATP1A3, TMEM63B, MVB12B, IL2RB, PRSS38, E2F2, DUSP2, ABCF2, ALOX5, MROH5, MADD, SIT1, OPN5, FGD3, TBC1D10B, SLC16A8,
FMR1, RAP1GAP2, CCDC9, MAP3K14, TM9SF4, CTDSP2, SV2A, ASPDH, WDFY2, ERGIC1, DNAJB1, CORO7, ABCB9, TGM7, TK1, RPH3AL, SZT2, RFNG, IFITM5, ARFGAP1, UAP1L1, HEMK1, PLA2G15, SCARF2, HCN3,
PTCH1, C8G, ZNF280D, ETV4, GDI1, GALNT13, ADORA1, GCK, TMPRSS2, PAFAH1B2, TMEM214, HASPIN, STARD5, DHRS11, FGFR1, ATF7, TOM1, FIZ1, GRID1, AK8, SCRT2, MKRN1, BCL2L2-PABPN1, RHOF, TBX1,
APC2, GDPD5, ZBED4, PTGIS, CHID1, ALDH3B2, KLRC4-KLRK1, ABHD12, CD7, CRTC1, KLRK1, MAP3K12, TBC1D22B, XKR8, NKD1, TRMT44, NKIRAS2, PHF24, OR2H1, KRT8, SLC25A22, WDR86, NPTXR, ATOH7, LDAF1,
STX3, PPL, DAB2IP, TECR, NUF2, MGMT, CHRM1, FBLIM1, MKI67, TRIM14, NID1, MARCHF1, ATP9B, PABPN1, TMEM132E, PDPK1, LLGL2, LRRC4B, CARD11, LRRC20, TENM4, BDH1, P4HTM, DTX2, IGSF5,
MAPK3, CENPO, ZNF263, CSRNP1, PLD2, AXIN2, GGA1, BCL2, TP53I11, CERK, ALKBH1, LRBA, TNFRSF1B, ZC3H6, TXLNA, ENTPD2, RALY, PARVB, SPNS3, PROSER3, FAXDC2, TNFRSF11A, SAMD8, DEGS2, KIF21B,
FAM180A, CACNA1D, TMEM178A, C2, TMEM94, CCDC69, SLC25A42, VXN, PPARD, TSKU, FNDC4, FAM131C, OGDH, ADGRD1, MTMR12, STAC2, AGPS, HS6ST1, LPIN1, STARD3, ADCYAP1R1, KIRREL3, CD4, PPP2R2C, NOTCH3,
NOTUM, VOPP1, ZNF747, SMOC1, OSBP2, HOXC5, SLC35A2, SLC2A8, TTC7B, TLNRD1, CHMP3, MARK2, LHPP, HNF1A, CACHD1, ILF3, FMOD, DECR2, SFRP5, FHL3, PLEKHO2, TPGS1, GTPBP6, EPN2, KLHL40,
JPH2, CACNB3, LDOC1, PLPP5, RNF103-CHMP3, LRRC8A, TSC22D4, GHDC, NT5DC3, KCNK7, CALML3, NAA60, KIF24, ENSA, FIBCD1, PLAAT4, ZNF763, SDC3, GFRA2, FAM114A2, TUBB, CABLES1, FEM1A, UBR1, CLDN9,
DDX21, RABAC1, NOL6, GJB5, MRAP2, CTCFL, CTNNBIP1, MICALL1, OSBPL6, CNGA3, TMCC2, C11orf86, IRX6, NKPD1, RASSF4, ADH6, ADPRHL1, KIR2DL2, GPR107, MAPK8IP3, PARP16, SRCIN1, SDF4, B3GALT5, TRPV4,
MAPK14, DBNDD1, SERINC2, FOSL2, MTMR6, ZFTRAF1, SNX21, MED22, SEPTIN5, MAP4, C2CD2, CDA, MXI1, MGAT4B, MAML3, ENTPD8, GDF11, RXFP3, IL1RN, TMEM235, NLRC3, RGS7BP, TTYH3, EFHD2, UPF1,
ZSWIM3, GNAI2, PDGFA, POLR2H, POLR2D, SPRYD3, MAT1A, TMEM121B, NGEF, CLBA1, LPGAT1, KIAA1210, KIR2DL1, S100A7A, MRPL18, ZNF646, PACSIN1, SORCS1, IL27, ATP11AUN, ZC3H12B, FRMD4A, BMF, CFAP20, SLC38A12,
FCHSD1, GPSM1, C19orf25, NCOR2, KCNMA1, CLXN, GTF2E1, PDLIM7, LRPAP1, NSD1, RNF213, ZNF208, SREBF1, CALHM1, PXT1, RANBP1, SLC7A5, MOB3B, LIMS2, ZNF785, COL4A2, DNMBP, PRR5, SPRN, ACE,
RBMS3
